Organism: Homo sapiens
Source: miEAA, miRWalk Pathways mature

microRNAs (14):
hsa-let-7b-5p hsa-miR-101-3p hsa-miR-124-3p hsa-miR-128-3p hsa-miR-149-5p hsa-miR-155-5p hsa-miR-16-5p hsa-miR-26b-5p hsa-miR-30b-5p hsa-miR-32-5p hsa-miR-335-5p hsa-miR-34a-5p hsa-miR-375-3p hsa-miR-590-3p

microRNA set: P02757 O antigen biosynthesis
